microRNA family: miR-369-3p (seed AUAAUAC)
Species: Homo sapiens
Database: TargetScanHuman 8.0
Description: Members: hsa-miR-369-3p AAUAAUACAUGGUUGAUCUUU
Method: default predictions from seed matches in 3' UTRs; a lower score predicts stronger repression

Cumulative weighted context++ score -0.4 or lower (5):
- ZEB2 (zinc finger E-box binding homeobox 2)
- CEBPB (CCAAT enhancer binding protein beta)
- OCIAD1 (OCIA domain containing 1)
- PNRC1 (proline rich nuclear receptor coactivator 1)
- COA8 (cytochrome c oxidase assembly factor 8)

Score from -0.4 to -0.2 (57):
UBE2E2, KIF20A, KTN1, BIRC3, TMEFF2, COQ10B, C11orf58, EYA1, VEGFC, SEC23A, RAB10, ARID2, SCOC, SLC35F5, ELOVL7, UCHL3, CRK, CCNE2, PHACTR3, NOG, CBX4, CEBPA, CAPZA2, CNBP, MCFD2,
UGCG, RC3H1, HES1, RANBP9, CFL2, HOMER1, RCAN1, CHIC2, H3-3B, DESI1, FBXL3, NCK1, MOB4, NPY1R, CCNG2, LTBP1, DCTN6, WDR20, TLE4, ARL2BP, HAO1, TRAPPC8, RASSF8, PAXIP1, FYN,
FAM135A, FEZF1, ZNF771, RNF11, HSPH1, PRKAB2, NR2F2

Score weaker than -0.2, or not scored (560):
VSNL1, SCN5A, SLK, DCP2, AFF4, SCN2B, PELI1, FOXN2, CHRM2, ZSWIM6, SMARCA1, SMG1, PAQR3, EDAR, KLF8, CHL1, WNT2B, GREM1, KDR, RBM27, AMFR, UST, RAB4A, NKAIN2, PI4KB,
XPOT, MMP16, COG3, IREB2, KCNJ3, SLC6A5, MINDY2, HUNK, PDE3B, KDM7A, LIN7A, ZEB1, PLPP3, SOX4, ARID4A, PPP1R3F, IQSEC2, AFAP1L2, MGAT4A, LDLRAD4, TAOK1, CNOT8, RBMS1, PCDHA12, SNTB1,
NCBP3, PRKCA, NRDE2, PPP1R12A, SPAG9, STRN, BAZ2B, JMY, SLC24A2, TAFA2, RBM33, PLCE1, MMP14, SCYL2, EGR2, BICD2, CDK14, EPS8L2, NIPBL, GRIN2A, WBP4, PCDHA5, LRCH2, CNOT7, RECK,
KIAA0087, ADGRL2, APP, TXNDC5, AP2A1, MYLK4, YOD1, PHF21A, PDE8B, PCDHA3, PPP1R9A, ESRP1, AKT1, ESYT2, FBXO42, JCAD, PLXNC1, FOXO1, ZCCHC24, EIF3A, NCOA2, RAPGEF2, HECTD1, ARHGAP5, RAB5B,
PCDHA6, ATF2, MYO9A, DOK6, PDE3A, ARHGEF40, DIP2C, ANXA4, NUP37, CEP85L, RIPOR2, NFKBIZ, PLD5, CBL, ST8SIA2, DST, TNRC6B, CDK19, TLN1, NF1, PMPCB, BACE1, CCNL1, SNX29, ZNF281,
SEZ6, RORA, LCA5, RGS7BP, MBNL2, CREB1, FOXG1, ACTC1, NPTX1, TECPR2, IL7R, HK1, ABCA1, AEBP2, PCDH19, CDH20, DSEL, ETV6, TAF4B, ZFAND6, FAF2, TCF12, MAPK1IP1L, DR1, PCDHA9,
UBN2, PIKFYVE, CELF2, IKBKB, MAP3K21, ATMIN, SATB1, ADAMTS3, SCN3B, GPRIN3, FZD8, PITPNC1, PCGF3, STK38L, RYBP, PARP8, ZBTB38, FNIP1, MSX1, TIMP2, TCF4, TLX3, ADNP, MEF2D, B3GNT1,
SEMA3A, CRTC2, VCPIP1, EP300, TRPV3, DNAJB5, CEP41, DNAJC6, LSAMP, PCDHA13, SF1, ATP8B2, SHISA6, CCDC93, GPR27, PAX6, OCRL, AMER2, UBE2J1, PCDHA10, UNC5D, MSI2, KLHL3, UBE2H, MBTD1,
MYLK, DMXL1, FLT1, ZZZ3, CDH6, ZNF516, VWC2, BMP2, TMX4, PAPOLA, FZD5, GATAD2B, AP5M1, SEMA5A, PDZD8, APBB2, KLF7, GABPB2, BMPER, ZCCHC14, XKR8, PPARGC1B, MYO10, DMD, TANC1,
TEAD3, CACNA1C, AFF3, ZNF566, DORIP1, UBA6, PTEN, PDE4A, ARHGEF26, PLXNA4, SKI, TBX4, YTHDF3, RNF44, EBF1, SPPL2A, GPR50, ABR, ARHGAP6, TULP4, RER1, KCNN3, ABAT, NFIA, RFX4,
JMJD1C, PCDHA2, QKI, ARHGAP20, PCDHA11, ZNF395, ABCG1, OSTM1, FABP2, FOXD3, SNX17, PCDHA8, SRCIN1, SLIT3, CA5B, AFF1, HSPA4, RNF13, MBD5, EFNA5, ADCY5, CHD6, NMT1, PLPPR4, SPAG7,
LRRC15, PTPN11, GTPBP1, MTURN, MAP2, MRTFB, RASA2, FLJ20373, G2E3, LARP4B, RORB, CREBRF, RNF38, MSL2, CRTAP, STXBP5, DLG3, ZFHX4, GABRB3, SCN1A, NUMBL, DZIP1L, GJC1, CD47, WRN,
ACLY, NTN1, EIF2S2, CNTN4, PRKG1, RSBN1, PPM1A, MFAP3L, MSN, PCDHA7, ATAD5, NHLRC2, FNIP2, MFN1, CDH2, TNRC6A, ZNF81, RAB3GAP2, EGLN1, P2RY1, OSBP, NBR1, CEP350, PLEKHM3, ANKRD40,
ZNF697, PURG, PAPPA2, SRPK2, LRP1, DENND4A, TUT4, KCMF1, PPP2R2C, SMAD6, CD2AP, PIANP, HLF, ZFAND5, SLC6A11, CYBRD1, PDE4D, MEIS1, MGAT3, CYP26B1, CDC42BPG, GIT2, IGSF10, CRNKL1, ADGRA2,
FLRT3, ZFAND4, MARCHF9, ST3GAL3, ADAM10, MED13, SPPL3, CEMIP, SCAF4, SLTM, FREM1, SRSF7, PCDHAC2, TSC22D2, MED12L, INHBB, ZDHHC9, TLL2, MAL2, MBNL1, PTPRG, PAPPA, ZDHHC5, ECE1, AGPAT3,
SAP30, PKIA, LCOR, NFIB, IL10, GAS7, DSG3, ING1, HAPSTR1, CHSY1, SEC62, TUBB, CHD7, SLC6A17, ANTXR2, TRPM3, SP3, PROK2, SETD1B, DYRK1A, LRP1B, NFYB, SETD2, ZC3H7B, AFG3L2,
HOXA11, HGF, CSRNP3, BSDC1, YAF2, RIC1, CILK1, POU4F1, GFRA2, HIPK2, NRG2, HEG1, NFIX, ACTN4, TGFBR1, CAND1, ABCE1, TSPOAP1, PDE7A, PRIMA1, DIAPH2, PLXNA2, POP1, EPHA8, MAP2K6,
CASR, GSK3B, TMEM108, WNT3, PCDH10, CCL22, ZDHHC17, SEC63, KMT2A, RBFOX3, PCDHA1, VAMP2, GLG1, TTBK2, HSPE1-MOB4, SUN2, CDYL2, OXR1, GBX2, PHACTR2, ZNF423, GOPC, TACC1, TMEM38B, NR6A1,
SNX1, ID4, SEMA3D, SLC30A1, HCN1, MDFIC, HCFC1, HEY2, SLC6A1, TET3, CKAP2L, STX17, TBC1D9, TTLL7, GOLM2, CPT1A, ACVR2B, PTPN21, TLN2, ELAC2, EPB41, KCNK12, EFNB2, SPRED1, UBE2E3,
GRAMD1B, PRRC2C, HOXB3, RBPJ, CLIC4, PCDHA4, RABGAP1L, RAI1, CSMD2, SOX1, SLC25A16, CYFIP1, STOX2, MON2, SNTB2, ZBTB43, ETV5, PDPK1, LIMK1, DCLK1, OPA1, NPTX2, ZER1, CNKSR3, NKD1,
TGFA, SHANK3, SEPHS1, PPTC7, AGFG2, ZNF436, RBFOX2, ONECUT2, FAM107B, PLCG1, RELCH, KLF3, PTPN12, TENM1, HAPLN1, CDC73, TMEM65, PDE7B, FOSB, LYSMD3, HOXD11, TCAIM, IL1RAPL1, SHOC2, GRIA1,
NCKAP1, UBAP1, MEX3A, DNAJB14, INO80D, NUAK1, FAM216A, BHLHE40, CLIP4, RAB2A, ARFGEF3, GSE1, STYX, CHMP5, GTPBP10, PHRF1, GABPA, PRPF38B, KIRREL1, RNF214, BMPR2, CNOT2, LARP1, ETV3, AC012215.1,
ZNF521, UVRAG, NCOA3, RAB1A, USP30, AMD1, BNC2, PIK3CA, CAPZA1, PCDHAC1
